GO term: protein deglutarylation
Species: Mus musculus
Database: Gene Ontology annotations
Description: The removal of a glutaryl group (CO-CH2-CH2-CH2-CO) from a residue in a peptide or protein.
Identifier: GO:0061698
Parent terms: is a protein deacylation
Aspect: biological process
Evidence codes: IDA direct assay; ISO sequence orthology; ISS sequence or structural similarity

Genes annotated directly (2):
- Sirt5 (sirtuin 5): involved in, IDA PMID:24703693; ISO
- Sirt7 (sirtuin 7): involved in, ISS; ISO
